Disease: early-onset ataxia with oculomotor apraxia and hypoalbuminemia
Species: Xenopus tropicalis
Database: Alliance of Genome Resources disease annotations
Description: An autosomal recessive cerebellar ataxia that is characterized by progressive cerebellar ataxia including oculomotor apraxia, severe neuropathy and hypoalbuminemia, has material basis in autosomal recessive inheritance of mutation in the APTX gene.
Identifier: DOID:0050754
Synonyms: adult-onset ataxia with oculomotor apraxia; AOA; AOA1; ataxia-oculomotor apraxia 1; ataxia-oculomotor apraxia syndrome; Ataxia-telangiectasia-like syndrome
Parent terms: is a autosomal recessive cerebellar ataxia; is a apraxia; is a Hypoalbuminemia
Evidence codes: IEA electronic annotation

Associated genes (1):
- aptx (aprataxin): implicated via orthology, IEA based on APTX (Hsa); IEA based on APTX (Hsa), Aptx (Dme)
